Abnormality of the metaphysis
Homo sapiens, Enrichr library DisGeNET

Set type: genes associated with a disease
Resource: https://www.disgenet.org

Genes (79):
- PTDSS1 (phosphatidylserine synthase 1)
- EXT2 (exostosin glycosyltransferase 2)
- KCNJ8 (potassium inwardly rectifying channel subfamily J member 8)
- IDH2 (isocitrate dehydrogenase (NADP(+)) 2)
- IFT140 (intraflagellar transport 140)
- TRPV4 (transient receptor potential cation channel subfamily V member 4)
- XYLT1 (xylosyltransferase 1)
- COL10A1 (collagen type X alpha 1 chain)
- DYNC2I2 (dynein 2 intermediate chain 2)
- TTC21B (tetratricopeptide repeat domain 21B)
- HSPG2 (heparan sulfate proteoglycan 2)
- SHOX (SHOX homeobox)
- SLC26A2 (solute carrier family 26 member 2)
- EED (embryonic ectoderm development)
- DYNC2I1 (dynein 2 intermediate chain 1)
- SMAD4 (SMAD family member 4)
- OBSL1 (obscurin like cytoskeletal adaptor 1)
- INPPL1 (inositol polyphosphate phosphatase like 1)
- SLC29A3 (solute carrier family 29 member 3)
- CASR (calcium sensing receptor)
- SEC24D (SEC24 homolog D, COPII component)
- AMER1 (APC membrane recruitment protein 1)
- GJA1 (gap junction protein alpha 1)
- PTPN11 (protein tyrosine phosphatase non-receptor type 11)
- TBXAS1 (thromboxane A synthase 1)
- PDGFRB (platelet derived growth factor receptor beta)
- DNAJC21 (DnaJ heat shock protein family (Hsp40) member C21)
- SNX10 (sorting nexin 10)
- EXT1 (exostosin glycosyltransferase 1)
- SLC39A13 (solute carrier family 39 member 13)
- VDR (vitamin D receptor)
- ATP7A (ATPase copper transporting alpha)
- NSD1 (nuclear receptor binding SET domain protein 1)
- IFT43 (intraflagellar transport 43)
- IFT172 (intraflagellar transport 172)
- COMP (cartilage oligomeric matrix protein)
- COL2A1 (collagen type II alpha 1 chain)
- LMBR1 (limb development membrane protein 1)
- CUL7 (cullin 7)
- CCDC8 (coiled-coil domain containing 8 subunit of 3M complex)
- CEP120 (centrosomal protein 120)
- B3GALT6 (beta-1,3-galactosyltransferase 6)
- CLCN7 (Cl-/H+ antiporter 7)
- GPC6 (glypican 6)
- PCNT (pericentrin)
- DYNC2LI1 (dynein cytoplasmic 2 light intermediate chain 1)
- COL11A1 (collagen type XI alpha 1 chain)
- ANKH (ANKH inorganic pyrophosphate transport regulator)
- CANT1 (calcium activated nucleotidase 1)
- IFT122 (intraflagellar transport 122)
- TNFSF11 (TNF superfamily member 11)
- MAP3K7 (mitogen-activated protein kinase kinase kinase 7)
- ABCC9 (ATP binding cassette subfamily C member 9)
- P4HB (prolyl 4-hydroxylase subunit beta)
- FLNA (filamin A)
- COL11A2 (collagen type XI alpha 2 chain)
- RNU4ATAC (RNA, U4atac small nuclear)
- EFL1 (elongation factor like GTPase 1)
- DYNC2H1 (dynein cytoplasmic 2 heavy chain 1)
- SRP54 (signal recognition particle 54)
- MMP13 (matrix metallopeptidase 13)
- FGFR3 (fibroblast growth factor receptor 3)
- ANTXR1 (ANTXR cell adhesion molecule 1)
- IFT80 (intraflagellar transport 80)
- TCIRG1 (T cell immune regulator 1, ATPase H+ transporting V0 subunit a3)
- IDH1 (isocitrate dehydrogenase (NADP(+)) 1)
- SBDS (SBDS ribosome maturation factor)
- IFT52 (intraflagellar transport 52)
- WDR19 (WD repeat domain 19)
- PTH1R (parathyroid hormone 1 receptor)
- DYM (dymeclin)
- LEMD3 (LEM domain containing 3)
- EIF2AK3 (eukaryotic translation initiation factor 2 alpha kinase 3)
- PHEX (phosphate regulating endopeptidase X-linked)
- NOTCH3 (notch receptor 3)
- EZH2 (enhancer of zeste 2 polycomb repressive complex 2 subunit)
- ACP5 (acid phosphatase 5, tartrate resistant)
- WDR35 (WD repeat domain 35)
- SUZ12 (SUZ12 polycomb repressive complex 2 subunit)
